# autosomal dominant Emery-Dreifuss muscular dystrophy 7

Organism: Xenopus laevis
Source: Alliance of Genome Resources disease annotations
Evidence codes: IEA electronic annotation

An Emery-Dreifuss muscular dystrophy that has material basis in an autosomal dominant mutation of the TMEM43 gene on chromosome 3p25.1.

Associated genes (1):
- tmem43.L (transmembrane protein 43 L homeolog): implicated via orthology, IEA based on TMEM43 (Hsa)

Identifier: DOID:0070252
Synonyms: EDMD7; Emery-Dreifuss muscular dystrophy 7, AD
Parent terms: is a autosomal dominant disease; is a Emery-Dreifuss muscular dystrophy
